Gene list: RHO GTPases Activate ROCKs
Species: Homo sapiens
Database: Harmonizome dataset Reactome Pathways 2024
Link: https://reactome.org/PathwayBrowser/#/R-HSA-5627117
Set type: pathway
Association: protein-pathway associations from curated pathways
Measurement: association by literature curation

Genes (19):
- CFL1 (cofilin 1)
- LIMK1 (LIM domain kinase 1)
- LIMK2 (LIM domain kinase 2)
- MYH10 (myosin heavy chain 10)
- MYH11 (myosin heavy chain 11)
- MYH14 (myosin heavy chain 14)
- MYH9 (myosin heavy chain 9)
- MYL12B (myosin light chain 12B)
- MYL6 (myosin light chain 6)
- MYL9 (myosin light chain 9)
- PAK1 (p21 (RAC1) activated kinase 1)
- PPP1CB (protein phosphatase 1 catalytic subunit beta)
- PPP1R12A (protein phosphatase 1 regulatory subunit 12A)
- PPP1R12B (protein phosphatase 1 regulatory subunit 12B)
- RHOA (ras homolog family member A)
- RHOB (ras homolog family member B)
- RHOC (ras homolog family member C)
- ROCK1 (Rho associated coiled-coil containing protein kinase 1)
- ROCK2 (Rho associated coiled-coil containing protein kinase 2)
